# T47D

Organism: Homo sapiens
Source: Harmonizome dataset COSMIC Cell Line Gene Mutation Profiles
Set type: cell line
Association: gene-cell line associations by mutation of gene in cell line
Measurement: gene mutation by data aggregation

Genes (278):
ABCA13, ABCA9, ABCC5, ABTB3, ACTL7B, ACTN2, ACVR1, ADAMTS12, ADAMTS17, ADAMTSL2, ADGRF2P, ADGRG4, AFDN, AGBL4, AHCTF1, ALDH1L1, ANKHD1, ANKHD1-EIF4EBP3, APBA2, APBB2, APC2, ARGFX, ARHGAP11A, ARID1A, ARSB,
ATF7IP, ATP10A, B3GLCT, BANK1, BCAS1, BDP1, BIN1, BSPH1, BTN2A1, CACNA2D2, CAGE1, CARMIL1, CCDC144A, CCDC33, CCDC83, CD1A, CD1E, CD5L, CDH10, CDH23, CDS2, CHMP2A, CHMP4A, CIT, COL18A1,
COPS4, CPNE9, CPXM2, CRTAC1, CTU2, DBF4B, DCDC1, DDR2, DDX1, DEDD2, DEFB118, DEFB133, DGKD, DHFR2, DLX3, DMBT1, DNAH11, DNAH7, DNAJC7, DNM3, DPP6, DSCAML1, DSG1, DST, EHMT1,
ELFN2, EMB, FAM187A, FASTK, FBN2, FBXL5, FCRL5, FETUB, FHAD1, FHOD1, FLG, FLNA, FOXO6, FRG2B, FRY, FUT1, FZD5, GAB4, GABRB1, GDPD3, GGA2, GKAP1, GLI1, GOLGA8IP, GOLGA8J,
GP5, GPHN, GRAMD2A, GRID1, GRIK1, GSDMB, H2BC4, HAPLN3, HIP1R, HK2, HMGXB3, HNRNPM, HRC, HYDIN, ICAM2, IL5RA, INPP4B, IQCC, ITGA2, IVNS1ABP, IZUMO4, KCNB2, KCNK9, KCNMA1, KIAA0319,
KIAA0586, KIAA1586, KIAA1671, KIRREL1, KLHL10, KLHL40, KPNB1, KRT38, KRT80, LARP4B, LCE2B, LCE5A, LCTL, LGR4, LIX1, LPA, LPCAT1, LRRIQ1, MAEL, MED23, MFGE8, MFN1, MIEF1, MMUT, MTA3,
MTCP1, MTM1, MTOR, MUC17, MUC5AC, MUC5B, MUC6, MYO10, MYO1C, MYOC, MYOF, NAV2, NEBL, NEMP1, NFE2, NFS1, NHS, NLRP9, NOL8, NOP14, NOX3, NPEPPS, NRROS, ODAD4, OR10G6,
OR10G9, OR13C5, OR2G2, OR5T1, OR8D2, OR8D4, PACSIN3, PCDHGA10, PCDHGA5, PDE4DIP, PHACTR1, PHF19, PI16, PIK3CA, PKD1, PKD1L1, PLXNB2, POSTN, PPP1R16B, PRDX2, PRKCI, PRKD3, PSD, PSMB11, RALY,
RASA2, RASSF6, RELL2, RFWD3, RIC8A, RIPOR2, RNF150, RRAD, RSBN1L, RTCA, RTL1, RUFY2, SARDH, SCML2, SDK2, SEC23A, SEC31B, SENP1, SGSM2, SH3TC1, SHKBP1, SIGLEC10, SIGLEC12, SIPA1L2, SLC22A17,
SLC22A25, SLC25A23, SLC25A38, SLC37A2, SLC4A11, SLC6A20, SMYD1, SOCS2, SORT1, SPEN, SPTBN2, SRSF5, ST14, STAT3, STK31, STRC, STX17, SUPT20H, SV2C, SWAP70, SYNPO2L, TBC1D4, TBXAS1, TIRAP, TJP1,
TMEM201, TMEM87A, TMPRSS13, TMPRSS9, TMTC1, TNNI1, TNRC6A, TP53, TRAPPC13, TTC13, TTC28, TUT4, UNC13C, USP15, USP28, VPS41, VWA5A, WDR19, WDR37, XRRA1, ZFHX4, ZFYVE16, ZHX2, ZNF610, ZNF660,
ZNF852, ZNF92, ZNF99
